Uterus Female 40-49
Homo sapiens, Enrichr library GTEx Tissues V8 2023

Set type: genes expressed above or below average in a tissue or tissue sample
Resource: https://gtexportal.org/home/

Up-regulated or higher (100):
ABCD1, ADAM33, ADAMTS19, ADAMTSL5, AKAP13, ALDH1A2, ALX3, ATP2B4, BAG2, BNC2, CDH24, CDKL1, CEP135, CHRDL2, CTTNBP2, CUX1, DCHS1, DPP6, EMX2, ENPP1, EPHB4, ESR1, FBXL22, FRMD7, GAS1,
GATA2, GJC1, GNA14, GPR161, GUCY1A2, HOXA10, HOXA11, HOXA6, HOXD10, HOXD11, HOXD3, HOXD4, HOXD9, HUNK, IL17RD, ISLR, ISOC1, KCNG1, KCNMA1, KDR, KLHL13, LCN6, LEFTY2, LINGO2, MAMDC2,
MASP1, MEIS1, MEIS3, MFAP5, MITF, MOXD1, MRGPRF, NXNL2, OSR2, PBX1, PGR, POMGNT2, PRLR, PTGER3, PTK7, RAB11FIP2, RAD51B, RAMP1, RAP2C, RERG, REV3L, RSPO1, SERTM1, SLC24A3, SLC37A3,
SNAPC2, SNCAIP, SPON2, SSC5D, STK26, SULF2, SUPT20HL1, SYTL4, TAB3, TBC1D1, TBL1X, TCEAL1, TCEAL4, TCF23, TGFB1I1, TIPE3, TMEM123, TMEM158, TMEM200A, TMEM200B, TRPC4, TSHZ3, WT1, ZDHHC14, ZNF516
